Relations of Homo sapiens ODC1 in curated interaction databases, through Pathway Commons

ODC1 interacts with BAAT (IntAct/BioGRID) [PMID 24412244]; CSNK2B (IntAct/BioGRID) [PMID 21900206]; DISC1 (IntAct) [PMID 31413325]; ESR2 (BioGRID) [PMID 33037185]; GORASP2 (IntAct/BioGRID) [PMID 25416956, 29892012, 32296183]; HEMGN (IntAct/BioGRID) [PMID 24412244]; KAT5 (IntAct/BioGRID) [PMID 25416956, 32296183]; MAP2K1 (IntAct/BioGRID) [PMID 24412244]; MYCN (BioGRID) [PMID 28209620]; NANS (IntAct/BioGRID) [PMID 24412244]; OAZ1 (IntAct/BioGRID/HPRD) [PMID 12359729, 18062773, 26496610]; OAZ2 (IntAct/BioGRID/HPRD) [PMID 12359729, 17353931]; OAZ3 (IntAct/BioGRID) [PMID 18062773, 25416956, 28514442, 31515488, 32296183, 33961781]; RSC1A1 (BioGRID) [PMID 27555600]; SSR1 (IntAct/BioGRID) [PMID 21988832]; STX17 (IntAct/BioGRID) [PMID 24412244]; TDRD7 (IntAct/BioGRID) [PMID 24412244]; TK1 (IntAct/BioGRID) [PMID 21900206]; TMOD1 (IntAct/BioGRID) [PMID 24412244]; TRIM67 (BioGRID) [PMID 36215168]; TSTD2 (IntAct/BioGRID) [PMID 24412244]; ZNF510 (IntAct/BioGRID) [PMID 24412244].
ODC1 is in a complex with CCND1 (CORUM) [PMID 26172301]; OAZ1 (CORUM) [PMID 26172301].